BL4014 (BCAS3)
Homo sapiens, Harmonizome dataset NURSA Protein Complexes

Set type: protein complex
Association: protein-protein complex associations by identification of protein in complex recovered using IP-MS
Measurement: protein complex by immuno-precipitation followed by mass spectrometry

Genes (41):
- ACTG2 (actin gamma 2, smooth muscle)
- ALX1 (ALX homeobox 1)
- B3GLCT (beta 3-glucosyltransferase)
- BCAS3 (BCAS3 microtubule associated cell migration factor)
- C4B (complement C4B (Chido/Rodgers blood group))
- CLTC (clathrin heavy chain)
- CPSF1 (cleavage and polyadenylation specific factor 1)
- CPSF2 (cleavage and polyadenylation specific factor 2)
- CPSF3 (cleavage and polyadenylation specific factor 3)
- CPSF4 (cleavage and polyadenylation specific factor 4)
- CSTF2T (cleavage stimulation factor subunit 2 tau variant)
- DCD (dermcidin)
- DSG1 (desmoglein 1)
- EPRS1 (glutamyl-prolyl-tRNA synthetase 1)
- FIP1L1 (factor interacting with PAPOLA and CPSF1)
- FLII (FLII actin remodeling protein)
- FLNA (filamin A)
- GAPDH (glyceraldehyde-3-phosphate dehydrogenase)
- HNRNPR (heterogeneous nuclear ribonucleoprotein R)
- HSPA1B (heat shock protein family A (Hsp70) member 1B)
- HSPA2 (heat shock protein family A (Hsp70) member 2)
- HSPA5 (heat shock protein family A (Hsp70) member 5)
- HSPA6 (heat shock protein family A (Hsp70) member 6)
- HSPA8 (heat shock protein family A (Hsp70) member 8)
- LARS1 (leucyl-tRNA synthetase 1)
- LYZ (lysozyme)
- MORC3 (MORC family CW-type zinc finger 3)
- NPM1 (nucleophosmin 1)
- NUMA1 (nuclear mitotic apparatus protein 1)
- P4HA1 (prolyl 4-hydroxylase subunit alpha 1)
- P4HB (prolyl 4-hydroxylase subunit beta)
- PHAF1 (phagophore assembly factor 1)
- SPTBN1 (spectrin beta, non-erythrocytic 1)
- SYMPK (symplekin scaffold protein)
- THSD1 (thrombospondin type 1 domain containing 1)
- TPR (translocated promoter region, nuclear basket protein)
- TUBA3E (tubulin alpha 3e)
- TUBB6 (tubulin beta 6 class V)
- UBR5 (ubiquitin protein ligase E3 component n-recognin 5)
- VIM (vimentin)
- WDR33 (WD repeat domain 33)
